SM3R.apa
Caenorhabditis elegans, WormBase anatomy annotations

post-embryonic cell of pedigree SM3R.apa

Identifier: WBbt:0007351
Parent terms: is a post-embryonic cell

Genes expressed here (1):
- dig-1 (Mesocentin): WBPaper00028377
